sulfate binding
Bos taurus, Gene Ontology annotations

Binding to sulfate, SO4(2-), a negatively charged small molecule.

Identifier: GO:0043199
Parent terms: is a anion binding; is a sulfur compound binding
Aspect: molecular function
Evidence codes: IDA direct assay; IEA electronic annotation

Genes annotated directly (3):
- P00974: enables, IDA PMID:21245536
- RCC1 (regulator of chromosome condensation 1): enables, IEA
- CD34 (CD34 molecule): enables, IEA
